Organism: Homo sapiens
Source: ChEA3 tissue library, lung
Content: genes co-expressed with the factor in samples of this tissue

Co-expressed genes (300):
TUBB2B, POU2AF3, NXPH4, MEX3A, MSX2, MARCKSL1, DCAF12L1, HMX3, UTS2R, ADGRB2, HOXD13, HMGB3P10, VCX, ZNF285BP, SEPHS1, OR2H5P, CBX2, HELT, B4GALNT4, PHB1P6, ZBTB12, UBE2QL1, RP4-597N16.1, AP002530.2, CERS6,
EFNA3, CDH24, AC017104.4, RP4-612B18.3, MREGP1, VANGL2, COL9A3, LRIT3, COL2A1, KRT28, HNRNPA1, SMG7, HMX2, HOXC9, RP1-101K10.4, DLX5, AP001331.1, POU4F3, SRRM5, TFDP1, ACTG1P22, HOXC11, PRR36, RPS15AP36, CDH22,
LL0XNC01-240C2.1, TOMM20, SOWAHA, HNRNPA0, UBL4B, SERTAD4, RP11-488L18.6, HNRNPA3, LRRC14B, ST8SIA2, NT5DC2, TMPRSS5, HTATSF1, CNP, AIF1L, AZGP1P1, DBNDD1, PHB1P5, GPR62, POU2F3, HDAC2, TFAP2B, FOXD4L1, FOXI1, ARHGEF19,
SPINDOC, RP11-197B12.1, TCF3, FOXP4, MRPL40P1, MTA2, HOXC10, IL22RA1, AC090286.2, RP11-565J7.1, PODXL2, TMEM183AP1, FOXD4L6, GPRC5B, DIRAS1, RP11-66N11.6, DHX9, SEMA6C, TMEM38A, FDPSP8, HCN3, LINGO1, RBM15B, COL11A2, TMEM198,
CADM4, PATZ1, SPMIP10, GNAS, ATP1A1, SEPTIN3, EN2, NCOA6, OGDHL, AMY2A, PCDH19, LEMD1, AL022345.7, PPM1H, HOXC4, DBIP2, TUBB, MAZ, DPYSL5, PATL1, CLCP2, AC009336.19, POU2AF2, IL17RB, FREY1,
GBX1, RP4-604G5.3, HOXC12, MAGEF1, PHYHIPL, ZNF519P4, MACROH2A2, PIGZ, FAM171A1, AC018641.7, HMGN5, RDH12, DCAF4L1, YWHAG, DPYSL3, AK4P5, H2BW2, SLC6A8, PAK6, FAM168B, AC117947.1, DUSP9, DLG3, ADNP2, ZKSCAN8P2,
ATAT1, HMGN1P13, RAC3, GPT2, VHLL, CBX1, A4GNT, MNX1, HOXA9, ANKRD13B, FUT9, TMEM238L, PDCL2, BRPF3, GTF2IP4, BCL7A, BMP7, SMARCC1, ADAM1A, RP11-1021O19.2, PSD2, BRSK2, GS1-304P7.1, BCL9, IGSF9,
CDCA5, YTHDF1, REPIN1, RP11-38J22.2, LRFN4, OR2H2, ZBTB39, H3-3A, FEN1, KIF1A, FBXO41, EFNB3, RP11-734C14.2, ZCCHC12, SNRPFP2, UBE2Q1, ADORA1, LZTS1, BAHCC1, ANP32E, AVIL, ZMYM3, KDM5B, MUC6, BAIAP2L1,
TRIM24, RP11-325P15.1, PLEKHG5, SPIN4, PDX1, BAMBI, STAU1, KLHL23, SOX4, RBM8A, JADE3, DCUN1D2, SMARCD1, AADAT, UBQLN4, AC073150.6, LMNB1, MDK, MIA-RAB4B, PRRC2A, PITX2, NPC1L1, SIM2, KHDRBS1, GKN1,
LARGE2, CENPL, EMILIN3, HNRNPUL2-BSCL2, EFHD1, METTL13, RP11-834C11.12, CHERP, PRCC, ENTPD2, ETNK2, RP3-336K20__B.2, HS6ST3, PKP4, TFF1, CS, F5, FAM171A2, CBS, SH3BP4, BRSK1, WIZ, HOXC13, CARM1, FGFRL1,
USH1C, SNRNP200, CDC42EP4, HMGB3P24, AL022345.10, RCC2, KCTD3, AGAP1, TRAF4, WNK2, BAG6, HTR3E, RTN3, RGS21, PLAGL2, EFNA2, EPS8L3, HOXA10, PAIP1, ZNF664, GID8, ASIC1, CNTF, ZWINT, RIPK4,
UCK2, PKP3, GS1-304P7.2, SOX12, PPM1AP1, PHGDH, RASD2, CRACD, EHMT2, ILF3, PIMREG, CORT, SETD1B, GPC2, MELTF, PRSS2, MTCO1P12, PHLPP1, PDZD4, ZNF703, CSPG5, CCKAR, C22orf31, RAB25, GNG13

Transcription factor: SOX9 (SRY-box transcription factor 9)
